Organism: Homo sapiens
Source: HGNC gene groups

Members (10):
- CADM3 (cell adhesion molecule 3)
- NECTIN3 (nectin cell adhesion molecule 3)
- CADM4 (cell adhesion molecule 4)
- NECTIN4 (nectin cell adhesion molecule 4)
- PVR (PVR cell adhesion molecule)
- CRTAM (cytotoxic and regulatory T cell molecule)
- CADM2 (cell adhesion molecule 2)
- NECTIN2 (nectin cell adhesion molecule 2)
- CADM1 (cell adhesion molecule 1)
- NECTIN1 (nectin cell adhesion molecule 1)

Gene group: Nectins and nectin-like molecules
Nectins and Nectin-like molecules (Necl) are families of cellular adhesion molecules involved in Ca2+-independent cellular adhesion.Nectins are ubiquitously expressed and have adhesive roles in a wide range of tissues such as the adherens junction of epithelia or the chemical synapse of the neuronal tissue. References: PMID:25733141.
Identifier: HGNC group 1855
Parent terms: subgroup of Ig-like cell adhesion molecule family
